GO term: amino acid transmembrane import into vacuole
Species: Candida dubliniensis CD36
Database: Gene Ontology annotations
Description: The directed movement of amino acids into the vacuole across the vacuolar membrane.
Identifier: GO:0032975
Synonyms: vacuolar amino acid import
Parent terms: is a amino acid transmembrane transport; is a vacuolar transmembrane transport
Child terms with annotated genes: basic amino acid transmembrane import into vacuole (2); neutral amino acid transmembrane import into vacuole (1); glutamate transmembrane import into vacuole (1); L-tyrosine transmembrane import into vacuole (1); asparagine transmembrane import into vacuole (1)
Aspect: biological process
Evidence codes: IEA electronic annotation

Genes annotated directly (1):
- CD36_64604 (aspartate/glutamate transporter): acts upstream of or within, IEA

Further genes annotated to more specific terms (1):
CD36_43440
